# protein localization to postsynapse (GO:0062237)

Organism: Homo sapiens
Source: miEAA, GO Annotations indirect mature

microRNAs (49):
hsa-miR-6867-5p, hsa-miR-8055, hsa-miR-296-5p, hsa-miR-660-3p, hsa-miR-6773-5p, hsa-miR-297, hsa-miR-181c-5p, hsa-miR-1200, hsa-miR-4666a-5p, hsa-miR-567, hsa-miR-6864-3p, hsa-miR-4262, hsa-miR-582-5p, hsa-miR-4639-3p, hsa-miR-181d-5p, hsa-miR-943, hsa-miR-511-3p, hsa-miR-4797-5p, hsa-miR-619-5p, hsa-miR-202-5p, hsa-miR-101-3p, hsa-miR-1976, hsa-miR-6869-5p, hsa-miR-137-3p, hsa-miR-335-5p,
hsa-miR-6791-3p, hsa-miR-4324, hsa-miR-6504-3p, hsa-miR-544b, hsa-miR-148b-3p, hsa-miR-6794-3p, hsa-miR-4524a-3p, hsa-miR-493-5p, hsa-miR-5089-5p, hsa-miR-4722-3p, hsa-miR-129-5p, hsa-miR-337-3p, hsa-miR-6829-3p, hsa-miR-3177-5p, hsa-miR-6506-5p, hsa-miR-574-5p, hsa-miR-181b-5p, hsa-miR-6727-3p, hsa-miR-6747-3p, hsa-miR-3672, hsa-miR-223-5p, hsa-miR-6724-5p, hsa-miR-4279, hsa-miR-181a-5p
